Gene set: striated muscle myosin thick filament (GO:0005863)
Species: Caenorhabditis elegans
Database: WormEnrichr library Coexpression Predicted GO Cellular Component 2018
Set type: genes predicted for the term from their co-expression with genes already linked to it

Genes (138):
twk-8, ctsa-2, unc-22, vha-11, gar-3, lim-9, vha-14, C18B2.5, haf-4, unc-95, daf-12, rig-6, unc-82, tag-343, ZC190.4, kgb-1, kin-29, unc-103, sma-5, madf-9, kin-36, act-1, bam-2, vha-3, ptp-4A2,
cdk-14, wah-1, klp-3, got-1.2, nep-22, nep-17, gas-1, hif-1, ccch-1, act-3, fkh-9, hda-4, avr-15, mans-2, svh-2, pkc-2, gpd-2, unc-68, klu-1, ceh-18, alh-8, F44A2.5, best-24, rig-3, myo-3,
nlg-1, maph-1.1, zyx-1, myo-1, egl-15, mpz-1, vha-19, lev-10, lin-18, rpl-23A.1, sams-1, unc-1, bar-1, eff-1, twk-18, aldo-1, frm-1, mrp-1, glc-4, D2092.4, nnt-1, klp-4, asb-2, crtc-1, rcan-1,
camt-1, R07E3.1, prdh-1, lec-2, mvk-1, vha-12, tax-6, mup-4, pat-4, F35H10.10, tni-3, mca-2, sdha-1, dyc-1, abts-3, pho-1, clh-1, unc-15, atn-1, sem-4, lev-11, let-756, csq-1, haf-9, unc-87,
feh-1, deb-1, alp-1, T03G6.3, tmc-1, unc-49, exc-5, trak-1, hlh-11, pef-1, tnc-2, lin-1, egl-13, Y43E12A.2, nhr-3, snf-12, rfip-1, ctsa-3.1, dnj-24, tsp-15, fos-1, lat-2, avr-14, sqst-2, ifb-2,
vha-5, hlh-30, act-5, ifa-1, mef-2, unc-96, F11E6.8, cal-5, F54D1.6, saeg-1, rpl-11.2, vha-16, kin-2
